BLK (BLK proto-oncogene, Src family tyrosine kinase)
Homo sapiens, KEA3, PhosphoSitePlus 2021 library

Content: substrates from PhosphoSitePlus

Substrates (5):
- SOCS1 (suppressor of cytokine signaling 1)
- FCGR2C (Fc gamma receptor IIc (gene/pseudogene))
- FCGR2B (Fc gamma receptor IIb)
- FCGR2A (Fc gamma receptor IIa)
- CGAS (cyclic GMP-AMP synthase)
